GO term: mitochondrial complex I intermediate assembly complex
Species: Canis lupus familiaris
Database: Gene Ontology annotations
Description: A protein complex involved in mitochondrial respiratory chain complex I (MCI) assembly. The mitochondrial complex I intermediate assembly (MCIA) complex is an inner mitochondrial membrane complex required for the aggregation, arrangement and bonding together of the subunits of the ND2-module of MCI. In humans, the MCIA complex is formed from NDUFAF1, ACAD9, ECSIT, TMEM126B, TMEM186 and COA1.
Identifier: GO:0160295
Synonyms: MCIA complex; mitochondrial CI assembly complex
Parent terms: is a inner mitochondrial membrane protein complex
Aspect: cellular component
Evidence codes: IEA electronic annotation

Genes annotated directly (2):
- ECSIT (ECSIT signaling integrator): part of, IEA
- NDUFAF1 (NADH:ubiquinone oxidoreductase complex assembly factor 1): part of, IEA
